Organism: Nakaseomyces glabratus CBS 138
Source: Candida Genome Database phenotype annotations

Genes whose perturbation gives this phenotype (1):
- VPH2 (Vph2p): null, haploid, classical genetics, impaired vacuole acidification PMID:30673768

Phenotype: vacuolar transport: abnormal
Transport of proteins into the vacuole.
